Set: CTCF_BE2C_hg19_1 (part 1 of 3)
Species: Homo sapiens
Database: Harmonizome dataset ENCODE Transcription Factor Binding Site Profiles
Set type: transcription factor binding site profile
Association: gene-transcription factor binding site profile associations by binding of transcription factor near transcription start site of gene in cell line
Measurement: transcription factor DNA-binding by ChIP-seq

Genes (7893):
A2ML1, AAA1, AAAS, AADAT, AAGAB, AAMDC, AAMP, AANAT, AARS2, AARSD1, AASDH, AASDHPPT, AASS, AATF, ABCA1, ABCA15P, ABCA17P, ABCA2, ABCA3, ABCB10, ABCB5, ABCB7, ABCB8, ABCC1, ABCC10,
ABCC4, ABCC5, ABCD1, ABCD2, ABCD4, ABCE1, ABCF2, ABCF3, ABCG1, ABHD13, ABHD14A, ABHD14A-ACY1, ABHD14B, ABHD15, ABHD17C, ABHD18, ABHD3, ABHD4, ABHD5, ABHD8, ABI1, ABITRAM, ABL1, ABLIM3, ABR,
ABRAXAS1, ABT1, ABTB2, ABTB3, ACAA1, ACACA, ACAD10, ACAD11, ACAD8, ACADSB, ACADVL, ACAP2, ACAP3, ACAT1, ACBD4, ACBD5, ACBD6, ACBD7, ACER2, ACER3, ACHE, ACIN1, ACKR3, ACLY, ACO2,
ACOT1, ACOT11, ACOT13, ACOT2, ACOT4, ACOT7, ACOX1, ACP2, ACRV1, ACSF2, ACSL3, ACSM1, ACSS2, ACTA2, ACTB, ACTG1, ACTL10, ACTL6A, ACTL7B, ACTL8, ACTN1, ACTR1A, ACTR1B, ACTR3B, ACTR3C,
ACTR6, ACTR8, ACTRT3, ACVR1, ACVR1C, ACY1, ACYP1, ACYP2, ADAM11, ADAM12, ADAM15, ADAM17, ADAM19, ADAM23, ADAM32, ADAM8, ADAM9, ADAMTS1, ADAMTS14, ADAMTS15, ADAMTS16, ADAMTS17, ADAMTS19, ADAMTS2, ADAMTS20,
ADAMTS3, ADAMTS5, ADAMTS6, ADAMTS7, ADAMTS9, ADAMTS9-AS2, ADAMTSL2, ADAMTSL4, ADAMTSL5, ADAP1, ADAP2, ADAT1, ADCK1, ADCK5, ADCY1, ADCY4, ADCYAP1, ADCYAP1R1, ADD2, ADGRA2, ADGRA3, ADGRB2, ADGRB3, ADGRG3, ADIPOR1,
ADIRF, ADISSP, ADK, ADM, ADM5, ADNP, ADORA1, ADORA2B, ADPGK, ADPRM, ADPRS, ADRA1A, ADRA1B, ADRA1D, ADRA2A, ADRA2B, ADRA2C, ADRB2, ADRB3, ADRM1, ADSL, ADSS1, ADSS2, AFAP1L2, AFDN,
AFDN-DT, AFF1, AFG3L2, AFMID, AFP, AFTPH, AGA, AGAP1, AGAP2, AGAP3, AGBL1, AGBL3, AGBL5, AGFG1, AGMAT, AGO1, AGO2, AGPAT5, AGRN, AGTPBP1, AHCY, AHCYL1, AHDC1, AHNAK, AHSA1,
AHSG, AIG1, AIMP1, AIMP2, AIP, AIPL1, AIRIM, AJAP1, AJM1, AJUBA, AK3, AK9, AKAP1, AKAP12, AKAP5, AKAP8L, AKIRIN2, AKR1B1, AKR1B15, AKR1C2, AKR7A2P1, AKT2, AKTIP, ALAD, ALCAM,
ALDH16A1, ALDH1A2, ALDH1B1, ALDH2, ALDH3B1, ALDH5A1, ALDH6A1, ALDH7A1, ALDH9A1, ALDOC, ALG10, ALG10B, ALG11, ALG13, ALG1L1P, ALG3, ALG5, ALG9, ALK, ALKAL2, ALKBH1, ALKBH2, ALKBH4, ALKBH5, ALKBH6,
ALKBH8, ALOX12P2, ALOXE3, ALPK3, ALPL, ALS2, ALS2CL, AMACR, AMDHD1, AMER1, AMFR, AMIGO3, AMN1, AMOTL1, AMZ1, ANAPC10, ANAPC2, ANAPC5, ANAPC7, ANG, ANGEL1, ANGPT1, ANGPT2, ANGPTL2, ANGPTL4,
ANGPTL5, ANK1, ANK2, ANKAR, ANKH, ANKIB1, ANKLE1, ANKLE2, ANKMY1, ANKMY2, ANKRD10, ANKRD11, ANKRD13B, ANKRD13D, ANKRD17, ANKRD18A, ANKRD18B, ANKRD18DP, ANKRD19P, ANKRD2, ANKRD20A1, ANKRD20A11P, ANKRD20A4P, ANKRD20A5P, ANKRD22,
ANKRD30BL, ANKRD31, ANKRD34A, ANKRD36, ANKRD36B, ANKRD39, ANKRD42, ANKRD44, ANKRD46, ANKRD50, ANKRD52, ANKRD53, ANKRD6, ANKRD63, ANKRD9, ANKS6, ANLN, ANO1, ANO3, ANO5, ANO6, ANO9, ANP32A, ANP32A-IT1, ANP32B,
ANP32E, ANTKMT, ANTXR1, ANTXR2, ANXA11, ANXA2, ANXA2P2, ANXA2R, ANXA3, ANXA4, ANXA5, ANXA6, ANXA7, AOC2, AOX1, AP1AR, AP1G1, AP1G2, AP1M1, AP1S2, AP1S3, AP2A2, AP2B1, AP2M1, AP3B1,
AP3B2, AP3M1, AP3M2, AP3S1, AP4B1, AP4E1, AP5M1, AP5S1, APAF1, APBA1, APBA2, APBA3, APBB2, APC2, API5, APLF, APLP2, APMAP, APOA1, APOA5, APOB, APOBEC1, APOBEC3B, APOBEC3C, APOBEC3F,
APOC3, APOE, APOL2, APOL5, APOM, APOO, APP, AQP10, AQP11, AQP3, AQP6, AQP7, AQR, ARAF, ARAP1, ARB2A, ARC, ARCN1, ARF1, ARF3, ARF4, ARF5, ARF6, ARFGAP2, ARFGEF2,
ARFIP1, ARFRP1, ARG2, ARHGAP10, ARHGAP11B, ARHGAP12, ARHGAP17, ARHGAP19, ARHGAP19-SLIT1, ARHGAP21, ARHGAP22, ARHGAP26, ARHGAP27, ARHGAP29, ARHGAP4, ARHGAP40, ARHGAP42, ARHGDIA, ARHGEF1, ARHGEF12, ARHGEF16, ARHGEF17, ARHGEF2, ARHGEF39, ARHGEF40,
ARID1B, ARID2, ARID4A, ARID4B, ARID5A, ARID5B, ARIH1, ARIH2, ARIH2OS, ARK2N, ARL10, ARL15, ARL2, ARL2-SNX15, ARL3, ARL4A, ARL5C, ARL6, ARL6IP1, ARL6IP5, ARL6IP6, ARL8B, ARMC10, ARMC12, ARMC5,
ARMC6, ARMCX5, ARMCX5-GPRASP2, ARMCX6, ARMH4, ARPC1A, ARPC3, ARPC5L, ARPP19, ARRB1, ARRB2, ARRDC3, ARSA, ARSB, ARSJ, ARSK, ART4, ARTN, ARV1, ARVCF, ASAH1, ASAH2B, ASAP1, ASAP1-IT1, ASAP2,
ASB16, ASB6, ASB8, ASB9P1, ASCL1, ASF1A, ASF1B, ASGR1, ASIC1, ASIP, ASNS, ASNSD1, ASPHD1, ASPHD2, ASRGL1, ASS1, ASTL, ASTN2, ASXL2, ATAD1, ATAD2, ATAD2B, ATAD3A, ATCAY, ATF1,
ATF3, ATF4, ATF6, ATF7IP, ATG101, ATG12, ATG13, ATG16L1, ATG16L2, ATG2A, ATG3, ATL1, ATL2, ATL3, ATM, ATMIN, ATN1, ATOH7, ATOSA, ATOSB, ATOX1, ATP10B, ATP10D, ATP11A, ATP1B1,
ATP1B3, ATP2A2, ATP2B2, ATP2B4, ATP5F1D, ATP5F1E, ATP5MC1, ATP5MC2, ATP5ME, ATP5MG, ATP5MJ, ATP5MK, ATP5PF, ATP6V0A1, ATP6V0B, ATP6V0C, ATP6V0CP3, ATP6V0D1, ATP6V0E1, ATP6V0E2, ATP6V1A, ATP6V1C1, ATP6V1D, ATP6V1F, ATP6V1G1,
ATP6V1G2, ATP7A, ATP7B, ATP8B2, ATP8B3, ATP9A, ATRNL1, ATXN1, ATXN1L, ATXN2, ATXN2L, ATXN3, ATXN7L1, ATXN7L2, ATXN7L3B, AURKAIP1, AVIL, AVPI1, AVPR1A, AXDND1, AXIN1, AXIN2, AZGP1P1, AZI2, AZIN1,
B2M, B3GALNT1, B3GALNT2, B3GALT4, B3GALT6, B3GAT2, B3GLCT, B3GNT2, B3GNT3, B3GNT7, B3GNT8, B3GNT9, B4GALNT1, B4GALT3, B4GALT4, B4GALT6, B4GALT7, BAALC, BAALC-AS2, BABAM2, BACC1, BACE1, BACH2, BAD, BAG1,
BAG2, BAG3, BAIAP2, BAIAP2L1, BAK1, BAMBI, BANF1, BANP, BARD1, BARHL1, BARX2, BASP1, BASP1-AS1, BATF2, BATF3, BAX, BAZ1A, BAZ1B, BAZ2A, BBIP1, BBS10, BBS12, BBS4, BBS5, BCAM,
BCAN, BCAP29, BCAP31, BCAR3, BCAS4, BCAT1, BCAT2, BCL11A, BCL11B, BCL2, BCL2L1, BCL2L11, BCL2L12, BCL2L13, BCL6B, BCL7B, BCL7C, BCL9, BCL9L, BCLAF1, BCO2, BCR, BCRP2, BCS1L, BDH2,
BDKRB1, BDNF, BDP1, BECN1, BEND3, BEND4, BEND6, BEST4, BEX1, BEX5, BFAR, BGN, BHLHE40, BHLHE41, BHMT, BICC1, BICD1, BICD2, BICDL1, BICDL2, BICDL3P, BICRA, BICRAL, BID, BIK,
BIN1, BIRC2, BIRC3, BIRC7, BIVM, BKGD, BLID, BLM, BLOC1S1, BLOC1S1-RDH5, BLOC1S3, BLOC1S4, BLOC1S5, BLOC1S5-TXNDC5, BLTP2, BLTP3A, BLVRB, BMF, BMP1, BMP2K, BMPER, BMPR1A, BMPR1B, BMS1, BNIP1,
BNIP2, BNIP3, BNIP3L, BOD1, BOD1L1, BOK-AS1, BOLA3, BOLA3-DT, BOLL, BORCS5, BPGM, BPHL, BPI, BPIFA2, BPNT1, BPTF, BRAF, BRAP, BRAT1, BRCA1, BRD10, BRD3, BRD3OS, BRD4, BRD7,
BRD8, BRF2, BRI3BP, BRINP3, BRIX1, BRMS1, BRPF3, BRWD1, BRWD1-AS1, BRWD3, BSG, BTBD1, BTBD10, BTBD17, BTBD18, BTBD2, BTBD7, BTC, BTD, BTF3, BTG1, BTG2, BTN2A1, BTN2A3P, BTRC,
BYSL, BZW1, BZW2, C10orf120, C11orf24, C11orf71, C11orf86, C12orf42, C12orf56, C12orf57, C12orf71, C14orf119, C14orf132, C15orf40, C15orf61, C15orf62, C16orf86, C16orf95, C17orf58, C17orf75, C18orf54, C19orf12, C19orf44, C19orf73, C1GALT1,
C1GALT1C1, C1orf115, C1orf174, C1orf21, C1orf220, C1orf35, C1orf50, C1orf52, C1orf54, C1orf56, C1QB, C1QBP, C1QC, C1QL1, C1QL4, C1QTNF1, C1QTNF12, C1QTNF6, C1R, C1RL, C1RL-AS1, C1S, C20orf203, C20orf96, C21orf58,
C22orf23, C22orf31, C22orf46P, C2CD3, C2CD4A, C2CD5, C2orf42, C2orf66, C3orf18, C3orf36, C3orf49, C3orf52, C3orf80, C4orf36, C4orf46, C5AR1, C5orf15, C5orf22, C5orf34, C5orf63, C6orf141, C6orf89, C7orf25, C7orf57, C8G,
C9orf163, C9orf40, C9orf43, C9orf50, CA10, CA11, CA13, CA14, CA2, CAAP1, CAB39, CAB39L, CABLES2, CABP1, CACHD1, CACNA1H, CACNA1S, CACNA2D1, CACNA2D3, CACNB3, CACNG7, CACYBP, CAD, CADM1, CADM2,
CADPS, CADPS2, CAGE1, CALB2, CALCB, CALHM5, CALM2, CALR3, CAMK1D, CAMK2B, CAMK2D, CAMK4, CAMKK2, CAMLG, CAMTA2, CAND1, CAPN1, CAPN11, CAPN15, CAPN5, CAPN7, CAPNS1, CAPRIN2, CAPSL, CAPZA1,
CAPZA2, CARD8, CARD8-AS1, CARD9, CARHSP1, CARINH, CARM1, CARMIL1, CARMIL2, CARNMT1, CARTPT, CASC2, CASD1, CASK, CASKIN1, CASKIN2, CASP10, CASP2, CASP3, CASP6, CASP7, CASP8, CASP9, CASTOR1, CASTOR3P,
CATIP, CATSPER4, CATSPERD, CATSPERG, CATSPERZ, CAV1, CAVIN2, CBFB, CBL, CBLL1, CBLN1, CBLN2, CBR4, CBS, CBX2, CBX4, CBX6, CBY1, CBY2, CC2D1B, CC2D2B, CCBE1, CCDC102A, CCDC107, CCDC110,
CCDC117, CCDC124, CCDC127, CCDC13, CCDC136, CCDC137, CCDC14, CCDC142, CCDC144A, CCDC144BP, CCDC144CP, CCDC148, CCDC149, CCDC15, CCDC150, CCDC159, CCDC163, CCDC171, CCDC175, CCDC178, CCDC180, CCDC181, CCDC184, CCDC186, CCDC33,
CCDC38, CCDC39, CCDC40, CCDC42, CCDC43, CCDC47, CCDC59, CCDC6, CCDC63, CCDC66, CCDC69, CCDC7, CCDC71L, CCDC73, CCDC77, CCDC80, CCDC82, CCDC83, CCDC85A, CCDC85B, CCDC85C, CCDC87, CCDC88A, CCDC88C, CCDC90B,
CCDC92, CCDC97, CCDC9B, CCER1, CCL1, CCL16, CCL27, CCL8, CCN1, CCN2, CCN3, CCNA2, CCNB1, CCNB2, CCND1, CCNDBP1, CCNE2, CCNF, CCNG1, CCNG2, CCNI, CCNI2, CCNK, CCNL1, CCNL2,
CCNT1, CCNT2, CCP110, CCPG1, CCR1, CCR10, CCR5, CCS, CCSAP, CCSER1, CCT2, CCT3, CCT6A2P, CCT6A3P, CCT6B, CCZ1, CCZ1B, CD14, CD160, CD164, CD1B, CD200, CD22, CD24, CD248,
CD274, CD276, CD2BP2, CD300LB, CD300LF, CD300LG, CD320, CD38, CD55, CD58, CD59, CD6, CD63, CD72, CD80, CD81, CD82, CD83, CD8A, CDADC1, CDAN1, CDC14A, CDC14B, CDC16, CDC20,
CDC20B, CDC25B, CDC26, CDC34, CDC37, CDC37L1, CDC40, CDC42BPA, CDC42BPB, CDC42BPG, CDC42EP1, CDC42EP2, CDC42EP3, CDC42EP4, CDC42SE1, CDC42SE2, CDC50CP, CDC7, CDC73, CDCA3, CDCA4, CDCA8, CDH12, CDH2, CDH22,
CDH23, CDH24, CDH4, CDH6, CDH9, CDHR2, CDIN1, CDIP1, CDIPT, CDK11A, CDK11B, CDK13, CDK14, CDK17, CDK18, CDK20, CDK2AP1, CDK2AP2, CDK3, CDK5, CDK5RAP1, CDK5RAP3, CDK8, CDK9, CDKL1,
CDKL3, CDKL4, CDKN1C, CDKN2A, CDKN2A-AS1, CDKN2AIP, CDKN2B, CDKN2B-AS1, CDKN2D, CDKN3, CDON, CDR2L, CDRT15P3, CDS2, CDV3, CDX1, CDYL2, CEACAM1, CEACAM3, CEACAM5, CEACAM6, CEACAM8, CEBPA, CEBPB, CEBPD,
CEBPE, CEBPG, CECR3, CELF1, CELF3, CELF5, CELSR1, CELSR2, CELSR3, CEMIP, CEMIP2, CEMP1, CENATAC, CENPA, CENPB, CENPF, CENPH, CENPL, CENPM, CENPN, CENPO, CENPS, CENPS-CORT, CENPU, CENPW,
CEP104, CEP120, CEP126, CEP135, CEP152, CEP162, CEP19, CEP20, CEP350, CEP43, CEP44, CEP57, CEP70, CEP85, CEP95, CEPT1, CERCAM, CERK, CERS1, CERS5, CES3, CES4A, CETN3, CETN4P, CFAP119,
CFAP126, CFAP184, CFAP20, CFAP206, CFAP210, CFAP251, CFAP276, CFAP299, CFAP410, CFAP418, CFAP52, CFAP58, CFAP61, CFAP68, CFAP69, CFAP77, CFAP90, CFAP97D1, CFDP1, CFL1, CFL1P1, CFLAR, CFLAR-AS1, CFP, CGB1,
CGB2, CGB7, CGN, CGNL1, CGREF1, CGRRF1, CHAC2, CHAF1A, CHCHD10, CHCHD4, CHCHD5, CHCHD6, CHCT1, CHD1L, CHD2, CHD3, CHD4, CHD9, CHEK1, CHEK2, CHGB, CHL1, CHLSN, CHMP4A, CHMP4C,
CHMP5, CHMP6, CHN1, CHP1, CHPT1, CHRAC1, CHRM1, CHRM5, CHRNA1, CHRNA3, CHRNA5, CHRNA7, CHRNB4, CHRND, CHRNE, CHST11, CHST12, CHST13, CHST14, CHST15, CHST2, CHST7, CHSY1, CHUK, CIAO1,
CIAO2A, CIAO3, CIART, CIB1, CIB2, CIBAR1, CIBAR1-DT, CIC, CIITA, CILK1, CILP, CIMAP3, CIMIP2C, CIMIP5, CIP2A, CIRBP, CIRBP-AS1, CISD1, CISD3, CISH, CITED2, CITED4, CIZ1, CKB, CKLF,
CKLF-CMTM1, CKS1B, CLASP2, CLASRP, CLCF1, CLCN2, CLCN3, CLCNKB, CLDN1, CLDN11, CLDN2, CLDN23, CLDN4, CLDN6, CLEC11A, CLEC12B, CLGN, CLIC4, CLIP1, CLMB, CLN3, CLN6, CLNS1A, CLOCK, CLPB,
CLPSL2, CLPTM1, CLSPN, CLSTN2, CLTA, CLTB, CLTC, CLU, CLUHP3, CLUL1, CLVS1, CLXN, CLYBL, CMAHP, CMC2, CMIP, CMKLR1, CMPK1, CMPK2, CMSS1, CMTM3, CMTM4, CMTM8, CMTR2, CNEP1R1,
CNIH1, CNKSR2, CNKSR3, CNMD, CNN3, CNNM2, CNNM3, CNNM4, CNOT11, CNOT12, CNOT2, CNOT3, CNOT4, CNOT6L, CNOT7, CNOT8, CNOT9, CNPPD1, CNPY1, CNPY2, CNPY3, CNTFR, CNTN5, CNTNAP1, COA6,
COBLL1, COCH, COG1, COG2, COG3, COG6, COG8, COIL, COL12A1, COL13A1, COL14A1, COL18A1, COL19A1, COL1A1, COL1A2, COL20A1, COL22A1, COL23A1, COL26A1, COL27A1, COL5A1, COL6A2, COL6A4P1, COL8A2, COL9A2,
COLEC11, COLGALT1, COMMD2, COMMD6, COMMD7, COMMD8, COMT, COMTD1, COP1, COPE, COPG2, COPS4, COPS5, COPS7B, COPS8, COPZ1, COPZ2, COQ10A, COQ10B, COQ2, COQ4, COQ6, COQ7, COQ8B, CORIN,
CORO1C, CORO2A, CORO2B, COX11, COX14, COX15, COX18, COX20, COX6A1, COX6C, COX7A2L, COX7B, COX8A, COXFA4L2, COXFA4L3, CPAP, CPE, CPEB1, CPEB2, CPEB3, CPEB4, CPED1, CPLANE1, CPLANE2, CPLX1,
CPLX2, CPLX3, CPN2, CPNE1, CPNE2, CPNE3, CPNE4, CPNE5, CPNE8, CPS1-IT1, CPSF1, CPT1C, CPVL, CPZ, CR1, CRABP2, CRACR2A, CRB2, CRBN, CRCP, CREB1, CREB3, CREB3L2, CREB3L4, CREB5,
CREBBP, CREBL2, CREBRF, CREBZF, CREG2, CRELD1, CREM, CRH, CRIM1, CRIP1, CRIP3, CRIPT, CRISPLD1, CRK, CRKL, CRLF3, CRMA, CRMP1, CRNDE, CRPPA, CRY1, CRY2, CRYBB2P1, CRYZ, CSDE1,
CSF1R, CSF3, CSGALNACT2, CSH2, CSHL1, CSK, CSMD3, CSNK1A1, CSNK1G1, CSNK2A2, CSPP1, CSRNP2, CSRNP3, CSRP2, CST9, CSTF2, CSTF3, CT45A1, CT45A6, CT55, CT62, CTBP2, CTCF, CTCFL, CTDSP1,
CTDSPL2, CTF1, CTHRC1, CTIF, CTNNA1, CTNNA2, CTNNA3, CTNNAL1, CTR9, CTRL, CTSA, CTSB, CTSL, CTSO, CTTNBP2NL, CTU1, CTXN1, CTXN2, CUL5, CUTA, CUTC, CUX1, CUX2, CWC27, CWF19L2,
CX3CL1, CXADR, CXCL12, CXCL2, CXCL3, CXCR4, CXCR5, CXorf58, CXorf66, CXXC1, CXXC5, CYB561D1, CYB561D2, CYB5B, CYB5D1, CYB5R1, CYB5R3, CYB5R4, CYC1, CYFIP1, CYFIP2, CYP1A1, CYP1A2, CYP1B1, CYP20A1,
CYP26A1, CYP26C1, CYP27B1, CYP2A6, CYP2D6, CYP3A7, CYP46A1, CYP4V2, CYP51A1, CYP7B1, CYREN, CYRIB, CYSTM1, CYTH1, CYTH2, CYTH3, D2HGDH, DAAM1, DAAM2, DAB1, DAB2, DACT3, DAD1, DAGLA, DALRD3,
DAPK1, DAPK2, DAPK3, DARS2, DAZAP1, DAZAP2, DBIL5P, DBNDD1, DBP, DCAF12, DCAF13, DCAF17, DCAF5, DCAF6, DCC, DCLK2, DCLK3, DCLRE1A, DCLRE1B, DCLRE1C, DCP1B, DCTD, DCTN1, DCTN2, DCTN6,
DCTPP1, DCUN1D4, DCXR, DDAH1, DDAH2, DDB2, DDC, DDHD1, DDHD2, DDIAS, DDIT3, DDIT4, DDN, DDOST, DDR2, DDX10, DDX11, DDX18, DDX19B, DDX20, DDX21, DDX23, DDX31, DDX39B, DDX42,
DDX46, DDX47, DDX49, DDX5, DDX52, DDX55, DDX6, DDX60, DEAF1, DECR1, DECR2, DEDD, DEF6, DEF8, DEFB1, DEFB121, DEFB123, DEFB132, DEK, DEMA1, DENND1A, DENND1B, DENND1C, DENND2C, DENND3,
DENND4B, DENND5B, DENND6B, DENR, DEPDC1, DEPDC1B, DEPP1, DEPTOR, DESI1, DESI2, DET1, DFFB, DGAT1, DGAT2, DGCR5, DGCR6, DGCR6L, DGKA, DGKD, DGKG, DGKH, DGKK, DHFR, DHH, DHODH,
DHRS11, DHRS13, DHRS4, DHRS4-AS1, DHRS4L1, DHRS7, DHTKD1, DHX29, DHX34, DHX35, DHX36, DHX8, DHX9, DIABLO, DIAPH1, DIDO1, DIO3, DIP2B, DIPK1A, DIPK1B, DIPK2A, DIRAS2, DIRAS3, DIRC3, DIS3L2,
DISP2, DISP3, DKK1, DKK2, DKKL1, DLAT, DLC1, DLEU1, DLG4, DLG5, DLK2, DLL1, DLL3, DLL4, DLX2, DLX3, DLX5, DLX6, DLX6-AS1, DMAC2, DMAC2L, DMAP1, DMC1, DMD, DMKN,
DMRTA1, DMTN, DMXL2, DNAAF1, DNAAF2, DNAAF3, DNAAF9, DNAH10, DNAH7, DNAI2, DNAI7, DNAJA2, DNAJA4, DNAJB14, DNAJB2, DNAJB8-AS1, DNAJC1, DNAJC11, DNAJC16, DNAJC22, DNAJC6, DNASE1, DNASE2, DNER, DNLZ,
DNM1, DNM1L, DNM2, DNMBP, DNMT3A, DNPEP, DNPH1, DNTTIP1, DOC2GP, DOCK4, DOCK5, DOCK6, DOCK9, DOK2, DOP1A, DPAGT1, DPF3, DPH1, DPH6, DPH7, DPP3, DPP6, DPP8, DPP9, DPY19L1,
DPY19L4, DPY30, DPYD, DPYSL2, DPYSL3, DPYSL5, DRAM2, DRC1, DRC10, DRC12, DRC2, DRC5, DRC8, DRD1, DRD3, DRG2, DROSHA, DSE, DSEL, DSN1, DSTN, DSTYK, DTD1, DTL, DTNB,
DTWD1, DTWD2, DTX4, DUSP1, DUSP10, DUSP11, DUSP12, DUSP13B, DUSP14, DUSP16, DUSP18, DUSP26, DUSP28, DUSP3, DUSP4, DUSP5, DUSP7, DUT, DVL1, DXO, DYNC1I1, DYNC1LI2, DYNC2H1, DYNC2I1, DYNLL1,
DYNLL2, DYNLT2, DYRK2, DYRK3, DYSF, DZIP1L, DZIP3, E2F1, E2F3, E2F5, E2F6, E4F1, EAF1, EAF2, EAPP, EARS2, EBAG9, EBF1, EBF2, ECD, ECE2, ECI1, ECSIT, EDAR, EDEM2,
EDIL3, EDN1, EDN2, EDNRA, EEA1, EEF1A2, EEF1AKMT1, EEF1AKMT2, EEF1D, EEF2, EEF2K, EEIG2, EFCAB10, EFCAB11, EFCAB13, EFEMP2, EFHD1, EFNA4, EFNA5, EFNB1, EFNB2, EFR3B, EGFEM1P, EGFLAM, EGFR,
EGLN2, EGR1, EGR2, EGR3, EGR4, EHBP1L1, EHD1, EHD2, EHD3, EHD4, EI24, EID2, EID2B, EIF1, EIF1AD, EIF1AX, EIF1B, EIF2B2, EIF2B4, EIF2B5, EIF2D, EIF2S1, EIF2S3, EIF3D, EIF3F,
EIF3G, EIF3J, EIF4E, EIF4E1B, EIF4E2, EIF4EBP1, EIF4EBP3, EIF4ENIF1, EIF5, EIF5A2, EIF5B, ELAPOR1, ELAPOR2, ELAVL2, ELAVL3, ELAVL4, ELF3, ELF5, ELFN1, ELFN2, ELK4, ELL, ELL2, ELL3, ELMO1,
ELMO2, ELMO3, ELMOD1, ELMOD2, ELN, ELOA2, ELOF1, ELOVL1, ELOVL2, ELOVL4, ELOVL7, ELP1, ELP3, ELP6, EMC9, EME2, EMID1, EMILIN1, EML2, EML3, EML5, EMP2, EMSY, ENC1, ENDOG,
ENKD1, ENOPH1, ENOSF1, ENOX1, ENTPD4, ENTPD6, ENTREP2, ENTREP3, EOGT, EOLA2, EOMES, EP300, EP400, EPB41L4A, EPB41L4A-AS1, EPB41L4B, EPC1, EPC2, EPCIP-AS1, EPDR1, EPGN, EPHA10, EPHA2, EPHA4, EPHA5,
EPHA6, EPHB1, EPHB2, EPHB3, EPHB4, EPHB6, EPHX1, EPHX3, EPM2A, EPM2AIP1, EPN1, EPO, EPOP, EPOR, EPPIN, EPPIN-WFDC6, EPRS1, EPS8, EPX, ERAP1, ERBB2, ERBB3, ERBB4, ERBIN, ERC1,
ERC2, ERCC4, ERCC5, ERCC6, ERGIC3, ERI1, ERI2, ERICH6, ERLIN2, ERMARD, ERMN, ERMP1, ERP27, ERP29, ERP44, ERVFRD-1, ERVK13-1, ESAM, ESCO1, ESD, ESF1, ESPL1, ESPN, ESR2, ESRP1,
ESRRA, ESS2, ESX1, ESYT1, ESYT2, ETFB, ETFDH, ETFRF1, ETS2, ETV1, ETV3, ETV6, ETV7, EVC, EVC2, EVI5L, EXD1, EXD3, EXO1, EXOC5, EXOC7, EXOC8, EXOG, EXOSC1, EXOSC2,
EXOSC3, EXOSC6, EXOSC8, EXPH5, EXT2, EXTL2, EXTL3, EYA1, EYA4, EZH1, F10, F2R, F2RL1, F5, FA2H, FAABTP, FAAP100, FABP5, FADD, FADS1, FADS2, FADS6, FAF1, FAF2, FAHD2A,
FAIM2, FAM111A, FAM117A, FAM117B, FAM120A, FAM120AOS, FAM124A, FAM131C, FAM133B, FAM13B, FAM149A, FAM149B1, FAM151B, FAM156A, FAM161A, FAM161B, FAM162A, FAM163A, FAM163B, FAM167A, FAM167B, FAM168A, FAM171A2, FAM171B, FAM174C,
FAM177B, FAM181B, FAM184A, FAM193A, FAM193B, FAM194C, FAM199X, FAM201A, FAM20B, FAM215A, FAM216A, FAM217B, FAM220A, FAM221A, FAM222A, FAM225A, FAM225B, FAM227B, FAM229B, FAM234A, FAM234B, FAM241A, FAM241B, FAM32A, FAM3C,
FAM43A, FAM47E-STBD1, FAM50B, FAM53B, FAM53C, FAM66B, FAM66C, FAM66D, FAM76A, FAM76B, FAM78A, FAM78B, FAM86DP, FAM86HP, FAM89B, FAM8A1, FAN1, FANCA, FANCF, FANCI, FANCM, FANK1, FAR1, FARP1, FAS,
FAS-AS1, FASN, FASTKD4, FASTKD5, FAT4, FAXC, FBF1, FBL, FBLN1, FBN3, FBRS, FBXL13, FBXL14, FBXL19-AS1, FBXL3, FBXL7, FBXL8, FBXL9P, FBXO11, FBXO16, FBXO17, FBXO22, FBXO30, FBXO31, FBXO32,
FBXO33, FBXO34, FBXO38, FBXO4, FBXO42, FBXO43, FBXO48, FBXO6, FBXO7, FBXO8, FBXO9, FBXW5, FCHO2, FCHSD2, FCN3, FCRL6, FCSK, FDPS, FDX1, FDXACB1, FEM1A, FEM1B, FER, FERMT2, FERMT3,
FES, FEV, FFAR1, FFAR2, FFAR3, FGD6, FGF1, FGF14, FGF14-IT1, FGF18, FGF19, FGF2, FGF20, FGF7, FGF8, FGF9, FGFBP2, FGFBP3, FGFR1, FGFR2, FGFR4, FHIP2A, FHOD1, FHOD3, FIBCD1,
FIBIN, FIBP, FICD, FIG4, FIGLA, FIGN, FIMP1, FIS1, FITM2, FJX1, FKBP10, FKBP11, FKBP3, FKBP4, FKBP5, FKBP7, FKBP8, FLI1, FLJ13224, FLJ21408, FLJ25758, FLJ33534, FLJ36777, FLJ42351, FLJ42627,
FLJ45513, FLNA, FLNB, FLRT2, FLRT3, FLT3LG, FLVCR2, FLYWCH2, FMC1, FMN2, FMNL3, FMO4, FMOD, FNBP1, FNBP1L, FNDC1, FNDC11, FNDC3A, FNDC3B, FNDC5, FNDC8, FNIP1, FNTB, FOS, FOSB,
FOSL2, FOXA1, FOXA2, FOXA3, FOXC1, FOXD2, FOXJ2, FOXM1, FOXN2, FOXN4, FOXO1, FOXO3, FOXRED2, FOXS1, FPGS, FRA10AC1, FRAS1, FRAT2, FREM2, FRG1, FRG1BP, FRK, FRMD3, FRMD4B, FRMD5,
FRMD6-AS1, FRRS1, FRS2, FRS3, FRY, FRYL, FSAF1, FSBP, FSCN2, FSD1L, FST, FSTL3, FSTL4, FTCDNL1, FTSJ1, FTSJ3, FTX, FUBP1, FUCA1, FUCA2, FUNDC1, FUT2BP, FUT4, FUT8, FUT9,
FUZ, FXN, FXR1, FXR2, FXYD3, FXYD5, FXYD6, FXYD6-FXYD2, FXYD7, FYB2, FYN, FYTTD1, FZD3, FZD4, FZD5, FZD6, FZD7, FZD8, FZR1, G0S2, G3BP1, GAA, GAB1, GAB2, GAB3,
GABBR2, GABPA, GABPB2, GABRA5, GABRB1, GABRG3, GAD1, GADD45B, GADD45G, GAK, GAL3ST4, GALK1, GALM, GALNS, GALNT10, GALNT11, GALNT13, GALNT14, GALNT16, GALNT18, GALNT2, GALNT4, GALNT6, GALNTL6, GALR2,
GALT, GAMT, GAP43, GAPVD1, GAR1, GAREM1, GAREM2, GARIN1A, GARS1, GAS1, GAS2, GAS2L1, GAS5, GASK1B, GATA2, GATA3, GATA4, GATA5, GATA6, GATAD1, GATAD2A, GATAD2B, GATB, GATM, GBA1,
GBA1LP, GBA3, GBE1, GBX1, GBX2, GCAT, GCFC2, GCG, GCH1, GCLC, GCLM, GDAP1L1, GDAP2, GDE1, GDF1, GDF15, GDF5, GDF7, GDF9, GDNF, GDPD1, GDPD2, GDPD3, GDPD5, GDPGP1,
GEM, GEMIN4, GEMIN5, GEMIN6, GET4, GFER, GFI1, GFI1B, GFM1, GFM2, GFOD1, GFRA2, GFRA3, GFUS, GGA1, GGA2, GGA3, GGACT, GGH, GGNBP1, GGNBP2, GGPS1, GGT5, GGT6, GGT7,
GGTA1P, GH1, GH2, GHITM, GHR, GHRH, GID8, GIGYF1, GIGYF2, GIMAP1, GIMAP1-GIMAP5, GIMAP8, GIN1, GINM1, GINS3, GINS4, GIPC3, GIT2, GJC1, GJC3, GJD3, GK5, GLB1L, GLB1L2, GLB1L3,
GLCCI1, GLCE, GLE1, GLI1, GLIPR1L1, GLIPR1L2, GLIPR2, GLIS2, GLOD5, GLRA1, GLRA2, GLRA3, GLRX2, GLTP, GLTPD2, GLUL, GLYR1, GMEB2, GMFB, GMIP, GMPPA, GMPR, GMPR2, GMPS, GNA14,
GNAI1, GNAO1-AS1, GNAS, GNAS-AS1, GNAT1, GNB1L, GNG5, GNG7, GNPAT, GNPDA1, GNPDA2, GNPTAB, GOLGA1, GOLIM4, GOLM1, GOLM2, GOLPH3, GOLPH3L, GOLT1A, GON7, GOPC, GORASP2, GOSR1, GOT1L1, GOT2,
GPALPP1, GPAT4, GPATCH2, GPATCH4, GPC6, GPCPD1, GPD1, GPER1, GPHB5, GPHN, GPKOW, GPN3, GPR108, GPR137C, GPR142, GPR150, GPR156, GPR158, GPR160, GPR173, GPR176, GPR19, GPR22, GPR3, GPR35,
GPR37, GPR37L1, GPR55, GPR68, GPR83, GPR88, GPRASP1, GPRASP2, GPRC5A, GPRC5B, GPRIN1, GPS2, GPSM2, GPT2, GPX8, GRAMD1B, GRAMD1C, GRB2, GREB1, GRIA2, GRIA4, GRID1, GRID2, GRIK2, GRIK3,
GRIK4, GRIN1, GRIN2A, GRIN2C, GRIN3B, GRK2, GRK4, GRK5, GRM1, GRM4, GRM8, GRN, GRPEL1, GRPEL2, GRPR, GRWD1, GSDMB, GSE1, GSR, GSS, GSTA4, GSTCD, GSTP1, GSTT1, GSTZ1,
GTF2F1, GTF2F2, GTF2H2C, GTF2H2C_2, GTF2I, GTF3A, GTF3C2, GTF3C4, GTPBP10, GTPBP4, GTPBP8, GTSE1, GTSE1-DT, GUCD1, GUCY1A1, GUCY1A2, GUCY1B1, GUCY2EP, GUF1, GUK1, GULP1, GUSBP1, GUSBP2, GUSBP4, GUSBP5,
GXYLT1, GYG1, GYS1, GZF1, H1-0, H1-10, H1-10-AS1, H1-2, H2AC12, H2AC13, H2AC20, H2AC21, H2AC25, H2AC4, H2AC6, H2AC7, H2AC8, H2AJ, H2AX, H2AZ1, H2AZ2, H2BC12, H2BC13, H2BC21, H2BC26,
H2BC4, H2BC7, H2BC8, H2BC9, H3-3A, H3-3B, H3C10, H3C11, H3C12, H3C2, H3C3, H3C4, H3C7, H3C8, H3P6, H4C13, H4C16, H4C2, H4C3, H4C4, H4C5, H4C9, H6PD, HABP2, HACD1,
HACE1, HACL1, HACL2, HADHA, HADHB, HAND1, HAO2, HAPLN1, HAPLN2, HAPLN3, HAPSTR1, HARBI1, HAS2, HAUS2, HAUS3, HAUS6, HAUS7, HAX1, HBEGF, HBP1, HBQ1, HCCAT5, HCFC1, HCFC1R1, HCG11
